# Bulging of the costochondral junction

Organism: Homo sapiens
Source: Human Phenotype Ontology gene annotations

Abnormal outward curving (protuberance) of the junction of ribs and costal cartilage.

Genes with this phenotype in their diseases (4):
- CYP27B1 (cytochrome P450 family 27 subfamily B member 1): vitamin D-dependent rickets, type 1A (OMIM:264700)
- CYP2R1 (cytochrome P450 family 2 subfamily R member 1): vitamin D hydroxylation-deficient rickets, type 1B (OMIM:600081)
- SLC34A3 (solute carrier family 34 member 3): hereditary hypophosphatemic rickets with hypercalciuria (OMIM:241530)
- VDR (vitamin D receptor): vitamin D-dependent rickets, type 2A (OMIM:277440)

Identifier: HP:0000893
Parent terms: is a Abnormal sternum morphology; is a Abnormality of the costochondral junction
